Set: myosin filament (GO:0032982)
Species: Caenorhabditis elegans
Database: WormEnrichr library Coexpression Predicted GO Cellular Component 2018
Set type: genes predicted for the term from their co-expression with genes already linked to it

Genes (138):
saeg-1 vha-12 unc-49 ptc-3 mrp-1 prdh-1 unc-22 gar-3 clh-1 fos-1 rig-6 ifb-2 ifa-1 lin-1 F44A2.5 egl-13 myo-3 avr-14 sem-4 ccch-1 tsp-15 pkc-2 fkh-9 sma-5 rcan-1
klp-3 daf-12 mans-2 abts-3 ZC190.4 F11E6.8 haf-9 C18B2.5 aldo-1 nep-17 mpz-1 trak-1 kin-36 T03G6.3 camt-1 best-24 nlg-1 act-5 alp-1 dyc-1 ctsa-3.1 rpl-23A.1 unc-54 unc-87 unc-95
eff-1 hlh-30 vha-3 unc-1 tni-3 atn-1 hda-4 lat-2 mca-2 unc-15 myo-1 deb-1 gpd-3 act-3 unc-82 let-756 madf-9 maph-1.1 act-1 pat-4 haf-4 tnc-2 frm-1 ctsa-2 vha-11
R07E3.1 gas-1 gpd-2 vha-19 unc-96 vha-16 egl-15 nep-22 wah-1 sams-1 sqst-2 tag-343 lim-9 lev-11 vha-5 cal-5 svh-2 unc-103 kin-29 lec-2 hlh-11 rfip-1 alh-8 twk-8 sdha-1
bam-2 nhr-3 klu-1 csq-1 dnj-24 pho-1 tmc-1 snf-12 kin-2 tax-6 Y43E12A.2 bar-1 F35H10.10 mef-2 klp-4 lin-18 F54D1.6 nnt-1 feh-1 zyx-1 T10H10.2 crtc-1 mlc-3 hif-1 pef-1
vha-14 rpl-11.2 D2092.4 mvk-1 mup-4 kgb-1 got-1.2 twk-18 ceh-18 unc-68 lev-10 asb-2 ptp-4A2
